GO term: cilium assembly
Species: Drosophila melanogaster
Database: Gene Ontology annotations
Description: The assembly of a cilium, a specialized eukaryotic organelle that consists of a filiform extrusion of the cell surface. Each cilium is bounded by an extrusion of the cytoplasmic membrane, and contains a regular longitudinal array of microtubules, anchored basally in a centriole.
Identifier: GO:0060271
Synonyms: ciliogenesis; cilium formation; microtubule-based flagellum assembly
Parent terms: is a cilium organization; is a organelle assembly; is a plasma membrane bounded cell projection assembly
Child terms with annotated genes: axoneme assembly (76); intraciliary transport involved in cilium assembly (4); motile cilium assembly (45); cytosolic ciliogenesis (3); ciliary transition zone assembly (10); non-motile cilium assembly (39)
Aspect: biological process
Evidence codes: IBA biological aspect of ancestor; IEA electronic annotation; IEP expression pattern; IGI genetic interaction; IMP mutant phenotype; ISM sequence model; ISS sequence or structural similarity; NAS non-traceable author statement

Genes annotated directly (44):
- ana1 (anastral spindle 1): involved in, IMP PMID:19293139
- Arl6 (ADP ribosylation factor-like 6): involved in, IEP PMID:15137945; NAS PMID:15137945; IBA
- atk (artichoke): involved in, IMP PMID:24496014
- B9d1 (B9d1): involved in, IEP PMID:15137945; IBA; ISM PMID:15137945
- BBIP1 (BBSome interacting protein 1): involved in, NAS PMID:15137945; IEA; ISS; IBA
- BBS1 (Bardet-Biedl syndrome 1): involved in, IEP PMID:15137945; NAS PMID:15137945; ISS; ISM PMID:15137945
- BBS4 (Bardet-Biedl syndrome 4): involved in, IEP PMID:15137945; NAS PMID:15137945; IBA; ISM PMID:15137945
- BBS5 (Bardet-Biedl syndrome 5): involved in, IEP PMID:15137945; NAS PMID:15137945; ISS; IBA; 1 more
- BBS8 (Bardet-Biedl syndrome 8): involved in, IEP PMID:15137945; NAS PMID:15137945; ISM PMID:15137945
- BBS9 (Bardet-Biedl syndrome 9): involved in, NAS PMID:15137945; ISS; IBA
- Bug22 (Basal body up regulated gene 22): involved in, IMP PMID:24414207
- Cby (Chibby): involved in, IGI with Cep290 PMID:38442096
- Cc2d2a (Coiled-coil and C2 domain containing 2A): involved in, ISM PMID:15137945
- Cep290 (Centrosomal protein 290kDa): involved in, IMP PMID:25447994; NAS PMID:27646273
- CG13999 (uncharacterized protein): involved in, ISS; IBA
- CG14367 (uncharacterized protein): involved in, ISM PMID:15137945
- CG17450 (uncharacterized protein): involved in, IEA
- CG42699 (uncharacterized protein): involved in, IMP PMID:38442096; IBA
- CG4975 (uncharacterized protein): involved in, NAS PMID:27646273; ISS; IBA
- Cluap1 (Clusterin associated protein 1): involved in, NAS PMID:15137945; IBA; IEA; ISM PMID:15137945
- dila (dilatory): involved in, IMP PMID:21750193; IGI with CG42699 PMID:38442096
- dnd (dead end): involved in, IBA; ISM PMID:15137945
- Efhc1.2 (EF-hand domain containing 1.2): involved in, ISM PMID:15137945
- Fam92 (Fam92): involved in, IGI with Cep290 PMID:38442096; IEA; IBA
- IFT20 (Intraflagellar transport 20): involved in, NAS PMID:15137945; IBA; ISM PMID:15137945
- IFT43 (Intraflagellar transport 43): involved in, NAS PMID:15137945; ISS
- IFT46 (Intraflagellar transport 46): involved in, IEP PMID:15137945; NAS PMID:15137945; IBA; ISM PMID:15137945
- IFT52 (Intraflagellar transport 52): involved in, NAS PMID:15137945; ISS; IBA; ISM PMID:15137945
- IFT54 (Intraflagellar transport 54): involved in, IEP PMID:15137945; NAS PMID:15137945; ISS; IBA; 1 more
- IFT57 (Intraflagellar transport 57): involved in, NAS PMID:15137945; ISS; ISM PMID:15137945
- LRR (Leucine-rich repeat): involved in, ISM PMID:15137945
- nompB (no mechanoreceptor potential B): involved in, NAS PMID:15137945; IMP PMID:24768000; ISS; ISM PMID:15137945
- Oseg1 (Outer segment 1): involved in, IEP PMID:15137945; NAS PMID:15137945; IEA; ISM PMID:15137945
- Oseg2 (Outer segment 2): involved in, IEP PMID:15137945; NAS PMID:15137945; ISS; ISM PMID:15137945
- Oseg4 (Outer segment 4): involved in, IEP PMID:15137945; NAS PMID:15137945; IEA
- Oseg5 (Outer segment 5): involved in, IEP PMID:15137945; NAS PMID:15137945; ISS; IBA
- Oseg6 (Outer segment 6): involved in, IEP PMID:15137945; NAS PMID:15137945; IBA
- Rab23 (Rab23): involved in, IEA
- rempA (reduced mechanoreceptor potential A): involved in, IEP PMID:15137945; NAS PMID:15137945
- Rsph4a (Radial spoke head protein 4a): involved in, IEA
- Sas-4 (Spindle assembly abnormal 4): involved in, IMP PMID:16814722; IBA
- Ttc26 (Tetratricopeptide repeat domain 26): involved in, NAS PMID:15137945; ISS; ISM PMID:15137945
- Ttc30 (Tetratricopeptide repeat domain 30): involved in, IEP PMID:15137945; NAS PMID:15137945; ISM PMID:15137945
- TTLL3B (Tubulin tyrosine ligase-like 3B): involved in, IMP PMID:19524510

Genes annotated directly: involved in, IEA; IBA (4):
CG15923, in, twy, Cep89

Genes annotated directly: involved in, IBA (32):
Klp10A Past1 Cdc14 CG13693 CG4970 CG42366 tctn Poc1 Klp59C CG16896 CG15498 CG14020 Klp64D CG4712 CG14339 Klp68D CG13251 Mks1 CG14186 B9d2 CG4714 CG13855 DZIP1 unc-119 CG6614
CG5614 Rilpl btv CG10068 CG34457 bug Klp59D

Genes annotated directly: involved in, ISS (6):
CG10874, CG1113, CG11760, CG13502, dtr, TMEM216

Genes annotated directly: involved in, IBA; IEA (5):
- CG3085 (uncharacterized protein)
- CG32819 (uncharacterized protein)
- CG32820 (uncharacterized protein)
- Tektin-A (Tektin A)
- Tektin-C (Tektin C)

Complexes and other annotated entities (4):
- BBSome complex: involved in, NAS PMID:15137945
- CEP290 complex: involved in, NAS PMID:27646273
- Intraflagellar transport complex A: involved in, NAS PMID:15137945
- Intraflagellar transport complex B: involved in, NAS PMID:15137945

Further genes annotated to more specific terms (82):
- alphaTub84D (alpha-Tubulin at 84D)
- asl (asterless)
- Ccdc114 (Coiled-coil domain containing protein 114)
- CCDC151 (Coiled-coil domain containing protein 151)
- Ccdc39 (Coiled-coil domain containing protein 39)
- Cep135 (Centrosomal protein 135kDa)
- CG10137 (uncharacterized protein)
- CG10510 (uncharacterized protein)
- CG10839 (uncharacterized protein)
- CG10859 (uncharacterized protein)
- CG10958 (uncharacterized protein)
- CG12395 (uncharacterized protein)
- CG13032 (uncharacterized protein)
- CG13202 (uncharacterized protein)
- CG14013 (uncharacterized protein)
- CG14017 (uncharacterized protein)
- CG14551 (uncharacterized protein)
- CG1571 (uncharacterized protein)
- CG16719 (uncharacterized protein)
- CG17118 (uncharacterized protein)
- CG17687 (uncharacterized protein)
- CG30259 (uncharacterized protein)
- CG30268 (uncharacterized protein)
- CG30275 (uncharacterized protein)
- CG34107 (uncharacterized protein)
- CG34133 (uncharacterized protein)
- CG34297 (uncharacterized protein)
- CG3528 (uncharacterized protein)
- CG3769 (uncharacterized protein)
- CG4681 (uncharacterized protein)
- CG6191 (uncharacterized protein)
- CG6664 (uncharacterized protein)
- CG6980 (uncharacterized protein)
- CG7568 (uncharacterized protein)
- CG8138 (uncharacterized protein)
- CG9313 (uncharacterized protein)
- Dhc1 (Dynein heavy chain 1)
- Dhc36C (Dynein heavy chain at 36C)
- Dhc62B (Dynein heavy chain at 62B)
- Dhc98D (Dynein heavy chain at 89D)
- Dlish (Dachs ligand with SH3s)
- Dnaaf3 (Dynein axonemal assembly factor 3)
- Dnaaf4 (Dynein axonemal assembly factor 4)
- Dnaaf5 (Dynein axonemal assembly factor 5)
- Dnaaf6 (Dynein axonemal assembly factor 6)
- Dnah3 (dynein, axonemal, heavy chain 3)
- Dnai2 (dynein, axonemal, intermediate chain 2)
- Dnali1 (Dynein axonemal light intermediate chain 1)
- Efa6 (Exchange factor for Arf 6)
- Erk7 (Extracellularly regulated kinase 7)
- Fmr1 (Fragile X messenger ribonucleoprotein 1)
- fy (fuzzy)
- Gas8 (Growth arrest specific protein 8)
- Gorab (Golgin, RAB6 interacting)
- hmw (hemingway)
- Kap3 (Kinesin associated protein 3)
- kl-2 (male fertility factor kl2)
- kl-3 (male fertility factor kl3)
- l(2)41Ab (lethal (2) 41Ab)
- mmm (missing minor mitochondria)
- Mst84Da (Male-specific RNA 84Da)
- Mst84Db (Male-specific RNA 84Db)
- Mst84Dc (Male-specific RNA 84Dc)
- Mst84Dd (Male-specific RNA 84Dd)
- Nop17l (Nop17 like)
- nsr (novel spermatogenesis regulator)
- ODA-Dnal1 (Outer dynein arm dynein axonemal light chain 1)
- orb2 (orb2)
- Rsbp15 (Radial spoke binding protein 15)
- Rsph1 (Radial spoke head protein 1)
- Rsph3 (Radial spoke head protein 3)
- Rsph9 (Radial spoke head protein 9)
- SAK (Sak kinase)
- shot (short stop)
- Spag1 (Spag1 axonemal dynein assembly factor)
- tilB (touch insensitive larva B)
- tous (testes of unusual size)
- TTLL1A (Tubulin tyrosine ligase-like 1A)
- TTLL1B (Tubulin tyrosine ligase-like 1B)
- TTLL3A (Tubulin tyrosine ligase-like 3A)
- unc (uncoordinated)
- Zmynd10 (Zinc finger MYND-type containing 10)
